Growth/Size/Body Region Phenotype MP:0005378
Mus musculus, Enrichr library MGI Mammalian Phenotype Level 4 2024

Set type: genes associated with a phenotype
Resource: http://www.informatics.jax.org/

Genes (9):
Casp1, Ddx19b, Nes, Npl, Polr1a, Ryr1, Scgn, Socs4, Tmem161b
